Set: ha1
Species: Homo sapiens
Database: Harmonizome dataset GeneRIF Biological Term Annotations
Description: A heterotetrameric AP-type membrane coat adaptor complex that consists of beta1, gamma, mu1 and sigma1 subunits and links clathrin to the membrane surface of a vesicle; vesicles with AP-1-containing coats are normally found primarily in the trans-Golgi network. In at least humans, the AP-1 complex can be heterogeneric due to the existence of multiple subunit isoforms encoded by different genes (gamma1 and gamma2, mu1A and mu1B, and sigma1A, sigma1B and sigma1C). (Gene Ontology, GO_0030121)
Set type: biological term
Association: gene-biological term associations from literature-supported statements describing functions of genes
Measurement: association by literature curation

Genes (2):
- ARHGAP45 (Rho GTPase activating protein 45)
- MYO1G (myosin IG)
